Organism: Homo sapiens
Source: Human Phenotype Ontology gene annotations

Genes with this phenotype in their diseases (2):
- EZH2 (enhancer of zeste 2 polycomb repressive complex 2 subunit): Weaver syndrome (OMIM:277590)
- TRPV4 (transient receptor potential cation channel subfamily V member 4): metatropic dysplasia (OMIM:156530)

Phenotype: Flared humeral metaphysis
Flaring (increase of width with a splayed appearance) of the humeral metaphysis.
Identifier: HP:0003911
Synonyms: Flared wide portion of long bone of upper arm; Wide/broad humeral metaphysis
Parent terms: is a Flared upper limb metaphysis; is a Abnormal humeral metaphysis morphology
